Autosomal dominant optic atrophy plus syndrome
Homo sapiens, Orphanet rare diseases and associated genes

A rare neuro-ophthalmological disease associating the typical optic atrophy with other extra-ocular manifestations such as sensorineural deafness, myopathy, chronic progressive external ophthalmoplegia, ataxia and peripheral neuropathy. More rarely, other manifestations have been associated with this condition, such as spastic paraplegia or multiple-sclerosis like illness.

Identifier: ORPHA:1215
Parent terms: is a Multiple mitochondrial DNA deletion syndrome; is a Autosomal dominant optic atrophy; is a Autosomal dominant hereditary axonal motor and sensory neuropathy

Associated genes (1):
- OPA1 (OPA1 mitochondrial dynamin like GTPase): disease-causing germline mutation(s), PMID:18158317 PMID:22776096
